Organism: Caenorhabditis elegans
Source: WormEnrichr library GO Biological Process GeneRIF Predicted zscore
Set type: genes predicted for the term from their co-expression with genes already linked to it

Genes (200):
afd-1, aho-3, ain-2, alg-2, ama-1, ani-1, arrd-4, asd-1, atf-7, B0511.12, baz-2, bet-1, bet-2, bltp-2, C06A5.3, C33A11.2, C50F2.2, C52B9.8, cam-1, capg-1, cash-1, cbp-1, ccr-4, cdc-14, ced-4,
ced-9, ceh-38, ceh-58, chd-3, chd-7, citk-1, cls-3, cnk-1, cnt-2, coh-1, csk-1, cyd-1, cyk-4, daf-1, daf-19, dcap-2, ddr-2, din-1, dip-2, dog-1, dpy-21, dpy-22, dpy-27, dpy-28, ebax-1,
efn-4, egl-27, egrh-3, elt-1, emb-5, epc-1, F07C6.4, F31A3.5, F33E2.5, F36D4.5, F39G3.3, F41H10.3, F46H5.4, F52G3.1, F53H1.4, F59E12.9, fbxc-51, flcn-1, gei-4, gei-6, gei-8, gex-2, grk-1, grld-1, gsp-2,
hcp-6, hmp-1, hmp-2, hmr-1, hrpa-1, hrpr-1, hrpu-1, hsf-1, htz-1, igcm-3, ing-3, jmjd-2, K09F5.6, K10C3.4, kal-1, kin-4, lat-1, ldb-1, let-418, let-526, let-607, let-711, lgl-1, lin-36, lin-59,
lin-66, lron-11, lsy-12, lsy-22, M01B12.4, mab-20, maco-1, magi-1, mask-1, mbk-2, mcd-1, mel-11, mep-1, mig-38, miz-1, mrck-1, mtm-3, nfyb-1, nhr-20, nlr-1, nosr-1, npp-7, nrd-1, nsy-1, num-1,
nurf-1, panl-3, par-3, pbrm-1, pdzd-8, pig-1, pis-1, pola-1, pop-1, ppm-1.D, pqe-1, pqn-20, pqn-21, pqn-41, pqn-59, pqn-65, pqn-87, ptp-3, pygo-1, R04E5.8, rbr-2, rho-1, rnp-1, rsa-2, sam-10,
sax-3, scc-3, set-16, set-26, skr-21, smk-1, snrp-200, snx-27, sop-2, sop-3, spat-3, spc-1, spk-1, src-1, ssl-1, sup-17, sup-26, sur-2, swsn-1, swsn-3, swsn-4, swsn-7, syd-2, T09B4.5, T10D4.6,
T26C12.3, T28B11.1, tam-1, ten-1, tol-1, top-2, tres-1, tsct-2, unc-101, unc-34, unc-40, unc-61, unc-71, unc-84, vab-1, W09G3.6, wdr-20, wnk-1, wrm-1, xpo-1, Y48G1C.12, Y49A10A.2, Y50D7A.8, zfp-1, ZK484.3

Set: regulation of protein ubiquitination (GO:0031396)
